Organism: Canis lupus familiaris
Source: Gene Ontology annotations
Aspect: molecular function
Evidence codes: IEA electronic annotation

Genes annotated directly (2):
- SLC29A2 (solute carrier family 29 member 2): enables, IEA
- SLC29A3 (solute carrier family 29 member 3): enables, IEA

Further genes annotated to more specific terms (4):
- SLC28A3 (solute carrier family 28 member 3)
- SLC29A1 (solute carrier family 29 member 1)
- A0A8I3MH62
- A0A8I3MH80

GO term: nucleobase transmembrane transporter activity
Enables the transfer of a nucleobase, any nitrogenous base that is a constituent of a nucleoside, nucleotide, or nucleic acidfrom one side of a membrane to the other.
Identifier: GO:0015205
Parent terms: is a transmembrane transporter activity
Child terms with annotated genes: purine nucleobase transmembrane transporter activity (6); pyrimidine nucleobase transmembrane transporter activity (6); nucleobase:monoatomic cation symporter activity (4)
